transferase activity, transferring phosphorus-containing groups
Rattus norvegicus, Gene Ontology annotations

Catalysis of the transfer of a phosphorus-containing group from one compound (donor) to another (acceptor).

Identifier: GO:0016772
Parent terms: is a transferase activity
Child terms with annotated genes: kinase activity (812); phosphotransferase activity, alcohol group as acceptor (763); phosphotransferase activity, carboxyl group as acceptor (4); phosphotransferase activity, nitrogenous group as acceptor (7); phosphotransferase activity, phosphate group as acceptor (33); diphosphotransferase activity (5); nucleotidyltransferase activity (123); phosphotransferase activity, for other substituted phosphate groups (20); phosphotransferase activity, paired acceptors (2); glycogen synthase activity, transferring glucose-1-phosphate (1)
Aspect: molecular function
Further genes annotated only to more specific terms: 951
Evidence codes: IEA electronic annotation

Genes annotated directly: enables, IEA (11):
- Bckdk (branched chain ketoacid dehydrogenase kinase)
- Cds1 (CDP-diacylglycerol synthase 1)
- Cds2 (CDP-diacylglycerol synthase 2)
- Ckb (creatine kinase B)
- Ckm (creatine kinase, M-type)
- Ckmt1 (creatine kinase, mitochondrial 1)
- Ckmt2 (creatine kinase, mitochondrial 2)
- Fcsk (fucose kinase)
- Fpgt (fucose-1-phosphate guanylyltransferase)
- Gnptab (N-acetylglucosamine-1-phosphate transferase subunits alpha and beta)
- Pigo (phosphatidylinositol glycan anchor biosynthesis, class O)
